Gene set: RAB-11 recycling endosome morphology variant WBPhenotype:0002094
Species: Caenorhabditis elegans
Database: WormEnrichr library RNAi Phenotypes WormBase 2018
Set type: genes associated with a phenotype

Genes (352):
abtm-1, acs-1, algn-11, algn-13, alh-4, aps-1, arf-5, arp-1, atp-1, atp-2, atp-3, atp-4, atp-5, atx-2, B0280.11, ben-1, bicd-1, bli-3, C05C8.7, C27A2.12, C32E8.9, C37C3.2, C53H9.2, cbp-1, cchl-1,
cct-1, cct-2, cct-4, cct-5, cct-7, cdc-5L, cdgs-1, chc-1, cht-6, cmd-1, cni-1, cogc-5, cyc-2.1, dbr-1, ddr-1, del-5, dnc-1, duox-2, dylt-1, E03H4.8, eat-3, eif-2Bdelta, eif-2Bepsilon, eif-3.F, eif-3.G,
eif-3.I, etr-1, exoc-8, F10E7.9, F17E9.3, F21D5.5, F36H12.9, F37B12.3, F49C12.12, F52C6.12, F54B11.11, F57B9.3, fasn-1, fat-6, fat-7, flh-3, gbf-1, gei-4, ggtb-1, gldi-4, glf-1, glo-4, gob-1, gon-1, gspd-1,
H41C03.1, haao-1, haf-4, hars-1, hel-1, hgrs-1, his-1, his-11, his-12, his-13, his-15, his-17, his-18, his-19, his-2, his-20, his-21, his-22, his-25, his-26, his-27, his-28, his-29, his-3, his-30,
his-31, his-32, his-33, his-34, his-37, his-38, his-39, his-4, his-40, his-44, his-45, his-46, his-47, his-48, his-49, his-5, his-50, his-51, his-52, his-53, his-54, his-55, his-56, his-57, his-58,
his-59, his-6, his-60, his-61, his-62, his-63, his-64, his-65, his-66, his-67, his-68, his-69, his-7, his-73, his-8, his-9, hmgr-1, hmgs-1, hpo-11, hpo-19, hpo-34, hpo-8, hsp-6, iars-1, icd-1,
inf-1, ins-17, ints-1, ist-1, K08F9.3, laat-1, let-607, let-70, let-711, let-767, let-805, let-92, lgc-54, lin-26, lmd-2, lpin-1, lsy-2, lyst-1, M117.3, M57.2, mdmh-35, mdt-10, mdt-15, mfap-1, mig-38,
mog-5, mrpl-11, mrpl-4, msp-152, msp-31, msp-32, msp-33, msp-45, msp-49, msp-50, msp-59, mup-2, mvk-1, nduf-9, nhr-115, nhr-227, noah-1, noah-2, nog-1, npp-3, npp-6, npp-7, nssp-7, nstp-10, nstp-2,
ntl-2.1, nud-1, nud-2, nuo-2, ostb-1, ostd-1, paa-1, pab-1, par-1, par-3, par-5, par-6, pars-1, pas-4, pas-5, pas-6, pbs-2, pbs-3, pbs-4, pbs-5, pcf-11, pept-1, pgm-2, phy-2, pigc-1,
pod-2, prp-9, R04F11.2, R08D7.7, R13H9.6, R53.4, rab-10, rab-5, rab-7, rack-1, ran-1, ril-1, rmd-3, rmd-6, rpa-1, rpb-2, rpl-10L, rpl-11.1, rpl-11.2, rpl-14, rpl-18A, rpl-19, rpl-22, rpl-26, rpl-3,
rpl-30, rpl-35A, rpl-5, rpl-7, rplp-0, rpn-11, rpn-3, rpn-6.1, rpn-8, rps-10, rps-15, rps-15A, rps-17, rps-19, rps-2, rps-29, rps-3A, rps-9, rpt-3, rpt-4, rpt-6, saps-1, sars-2, sca-1, sco-1,
sec-10, sec-12, sec-15, sec-20, sec-23, sec-24.2, sec-6, sec-8, sftb-1, skp-1, smgl-1, smu-2, sna-3, snap-1, snap-29, snpc-1.1, snr-1, snr-2, snr-4, snr-5, snr-6, spl-1, spt-16, sptl-1, srpa-72,
str-171, stt-3, svop-1, syf-1, syx-18, syx-5, T05H4.4, T23B3.8, tbb-1, tbb-2, teg-4, timm-17B.1, timm-17B.2, tin-44, tnt-2, toe-1, tom-1, try-3, tufm-2, uba-1, unc-116, unc-32, uso-1, vars-1, vha-1,
vha-10, vha-12, vha-13, vha-15, vha-17, vha-2, vha-20, vha-4, vha-6, vha-8, vha-9, vps-11, vps-15, vps-20, vps-28, vps-32.1, vps-34, vps-39, W03C9.5, W09D10.5, wdr-62, Y17G7B.18, Y59E9AR.1, Y59E9AR.7, ykt-6,
ZC262.7, ZK930.7
